Gene set: hsa-miR-4322
Species: Homo sapiens
Database: Harmonizome dataset TargetScan Predicted Conserved microRNA Targets
Link: http://www.targetscan.org/cgi-bin/targetscan/vert_70/targetscan.cgi?mirg=hsa-miR-4322
Set type: microRNA
Association: target gene-microRNA associations predicted using conserved miRNA seed sequences
Measurement: association by computational motif search

Genes (104):
EIF3J, PRM2, PCDH17, ASB7, VWF, PLXNA1, TCHH, FREM3, TEAD1, NOTCH4, KCNN3, ZFHX2, ADCK1, MAPT, LARP1, SLC31A1, TNRC6A, PABIR1, STX7, WIZ, PLEKHM1, TAB2, QTRT2, LRATD2, RAB6A,
TRIM9, ANAPC7, NCSTN, RORA, TANC2, CSRNP3, FGF1, KPNA1, ZBTB38, STARD3, GNB2, RERE, TET1, SLC30A7, DEDD2, YWHAZ, ELAVL1, NEXMIF, KRT78, KLK10, DHDDS, CENPP, SPEG, LMX1B, UBE2R2,
CNNM4, CYP20A1, B3GAT3, SPIN1, PCDH10, ADAMTS10, TNPO3, LFNG, RAB3B, ZNF641, LZTS3, CDC42SE2, ZSWIM5, PARVA, HDAC4, SLC12A5, ATG2A, HES7, NFYA, ZNF213, KCNQ3, FGF7, DLG1, CANT1, RNF24,
CRTAP, UNC5D, SLC9A1, CLIP3, KIF1C, ZNF740, KCNQ4, CELF5, HNRNPU, FBXO33, SLC25A53, TSHZ2, NFIX, GAS7, EDNRA, BACE1, SNX22, NSL1, RANBP10, ST8SIA4, MYT1L, FHDC1, GABRA4, CACNA1C, SOCS7,
GATC, SLC39A14, IFFO2, N4BP3
